# CEBPD (CCAAT enhancer binding protein delta)

Organism: Homo sapiens
Source: ChEA3 tissue library, muscle
Content: genes co-expressed with the factor in samples of this tissue

Co-expressed genes (300):
JUNB, BCL3, ZFP36, NFIL3, SOCS3, SBNO2, CDC42EP4, JUND, ITPKC, TNFRSF1A, KLF4, OSBPL5, DUSP1, C11orf96, NFKBIA, CXCL2, PRRX2, ZFP36L2, IER5L, SELE, MAFF, ICAM1, RELB, LTBR, IL1R1,
CEBPB, GADD45B, STOM, CSRNP1, FOSL2, SPSB1, KLF2, C1RL, SOCS1, PIM1, CDC42EP5, EVA1B, NUMBL, FGFR1, NFKB1, FAM20C, WBP1L, MXRA8, BASP1, MGAT1, RIN3, FOXF1, LATS2, RAB3IL1, FNDC11,
CSF1, MRGPRF, EML3, PLEKHO2, PCOLCE, OGFR, NADK, CHAC1, RHOB, SNX33, METRNL, ADM, CNOT12, EMILIN1, COL6A2, ZNF385A, BDKRB1, TYMP, CST3, GGN, ABL1, GSDMD, STAT6, TRADD, GRINA,
KCNG2, IFNGR2, HS1BP3, TNFRSF18, NINJ1, DNAJB1, IER5, PHC2, CLIP3, ADAM33, RASD1, JDP2, DEPP1, ELL2, TMEM115, IDUA, UNC93B1, SDF4, CAMK2N1, HDAC7, CLIC6, C1R, NFE2L2, PIP5K1C, SGSH,
FOXQ1, TAPBP, HSPA1A, JUN, LTBP4, AC018755.16, SSH3, LITAF, SLC7A8, TFE3, KDSR, ADCY3, GJD3, IL15RA, TSPAN4, TPST1, MAPK7, POR, PGLS, MMP17, ELANE, MMP2, AC234582.1, MICALL2, ZNF580,
SORBS3, NR4A2, CD44, IGFBP4, TRIP6, RARG, PMP22, CLEC11A, SCAMP4, EGR1, PLEKHM1, KCNIP3, NR2F1, HRH1, ACKR3, SPON2, FOXF2, PODN, CDIPT, VASN, TCIRG1, CYGB, SDC4, CCDC85B, MUC1,
LRP10, CRTAP, HSPA1B, SMPDL3A, SHISA5, SIPA1, HR, IFITM2, IER2, LRRN4CL, B3GNT9, C1S, IFITM3, MAN2B1, PID1, NFATC4, PLD2, CAPN5, NFKB2, ANGPTL2, PYCARD, ANKRD53, IL10RB, IRS2, ABCC1,
LY6E, RHOG, CYBA, CYBC1, JOSD2, STXBP1, CLDN23, SLC45A1, CREB3L1, NKX6-1, PLPP3, TPRA1, EFEMP2, ZDHHC1, PGM5P4, GJC2, SHFL, GRK5, TCF21, NBL1, MAP3K12, SCARF2, S1PR2, EPAS1, CCL8,
SELENOM, SCARA3, LAYN, RNF24, SHB, FTH1, CD81, GRN, PML, ENKD1, TWIST2, CH25H, RELA, NFKBIE, ZC3H12A, ADAMTS4, FCGRT, G6PD, NR4A1, CTDP1, SLC39A1, SPIDR, PPP1R12C, GNL1, TMEM158,
CORO1B, OSMR, QSOX1, OAF, KLF6, SERPING1, RECK, SH3PXD2B, MXD4, SUSD6, MAPK3, TGIF1, EHD2, RBCK1, PITPNC1, PDPN, RARRES1, FOS, ETS2, TIMP2, TMEM54, SHROOM1, TNFAIP2, PCDHGA12, SLC2A10,
STAT3, MEX3D, CCDC71L, TRPV4, SHKBP1, SMARCD2, ZNF581, HEXB, RAB34, SLC43A3, SMIM43, AC108448.2, METTL27, FIBIN, MOB3A, LLNLR-271C9.1, FBLN5, TWSG1, MYD88, ZYX, TRIR, NAGLU, EDNRB, PRELP, ZDHHC8,
PFKFB3, JOSD1, LDOC1, ETHE1, LOXL1, SLC10A3, HLA-E, SMPD1, SSBP4, CAPN15, VWA1, MROH6, CABLES1, KLHL29, TM9SF1, OSR2, RAB13, PPM1M, INAFM1, LRFN3, GLIS3, RHBDF1, CLIP2, PEPD, CXCL16
